Organism: Mus musculus
Source: Alliance of Genome Resources curated wild-type expression
Aspect: anatomical structure

Genes expressed here (22):
- Aldh1a2 (aldehyde dehydrogenase family 1, subfamily A2): (TS21, RNA in situ)
- Cdh11 (cadherin 11): (TS21, RNA in situ)
- Col23a1 (collagen, type XXIII, alpha 1): (TS21, RNA in situ)
- Col3a1 (collagen, type III, alpha 1): (TS21, RNA in situ)
- Ddr2 (discoidin domain receptor family, member 2): (TS21, RNA in situ)
- Dnm3os (dynamin 3, opposite strand): (TS21, RNA in situ)
- Emilin1 (elastin microfibril interfacer 1): (TS21, RNA in situ)
- Ltbp1 (latent transforming growth factor beta binding protein 1): (TS21, RNA in situ)
- Mybpc1 (myosin binding protein C, slow-type): (TS21, RNA in situ)
- Myo15b (myosin XVB): (TS21, RNA in situ)
- Nphp1 (nephronophthisis 1 (juvenile) homolog (human)): (TS21, RNA in situ)
- Npy (neuropeptide Y): (TS21, RNA in situ)
- Pdgfra (platelet derived growth factor receptor, alpha polypeptide): (TS21, RNA in situ)
- Prickle2 (prickle planar cell polarity protein 2): (TS21, RNA in situ)
- S1pr3 (sphingosine-1-phosphate receptor 3): (TS21, RNA in situ)
- Sema5a (sema domain, seven thrombospondin repeats (type 1 and type 1-like), transmembrane domain (TM) and short cytoplasmic domain, (semaphorin) 5A): (TS21, RNA in situ)
- Slc3a1 (solute carrier family 3, member 1): (TS21, RNA in situ)
- Smoc2 (SPARC related modular calcium binding 2): (TS21, RNA in situ)
- Tcn2 (transcobalamin 2): (TS21, RNA in situ)
- Tmem100 (transmembrane protein 100): (TS21, RNA in situ)
- Tshz3 (teashirt zinc finger family member 3): (TS21, RNA in situ)
- Wnt5a (WNT family member 5A): (TS21, RNA in situ)

Structure: mesenchyme of rest of paramesonephric duct of male
Identifier: EMAPA:29189
Parent terms: is a mesenchyme of paramesonephric duct of male; part of paramesonephric duct of male, rest of
